Gene list: Arf
Organism: Caenorhabditis elegans
Source: WormEnrichr library Pfam Domains 2019
Set type: genes whose proteins contain a domain or belong to a family

Genes (9):
evl-20 arl-1 arl-13 arc-1 arl-6 arl-3 arl-5 arf-1 warf-1
